Organism: Xenopus tropicalis
Source: Gene Ontology annotations
Aspect: biological process
Evidence codes: ISS sequence or structural similarity

Genes annotated directly (1):
- kcnrg (potassium channel regulator): acts upstream of or within, ISS

GO term: negative regulation of delayed rectifier potassium channel activity
Any process that stops, prevents or reduces the frequency, rate or extent of delayed rectifier potassium channel activity.
Identifier: GO:1902260
Synonyms: down regulation of delayed rectifier potassium channel activity; down-regulation of delayed rectifier potassium channel activity; downregulation of delayed rectifier potassium channel activity
Parent terms: is a regulation of delayed rectifier potassium channel activity; is a negative regulation of voltage-gated potassium channel activity
